Organism: Candida tropicalis MYA-3404
Source: Gene Ontology annotations
Aspect: biological process
Evidence codes: IEA electronic annotation

Genes annotated directly (1):
- CTRG_04036 (uncharacterized protein): acts upstream of or within, IEA

GO term: maintenance of protein location in cell cortex
A process in which a protein or protein complex is maintained in a specific location in the cell cortex.
Identifier: GO:0032065
Parent terms: is a maintenance of protein location in cell
